microRNA set: intracellular cholesterol transport
Species: Homo sapiens
Database: miEAA, miRPathDB GO Biological process mature

microRNAs (3):
- hsa-miR-19a-3p
- hsa-miR-9-5p
- hsa-miR-128-3p
